Set: d1d2
Species: Homo sapiens
Database: Harmonizome dataset GeneRIF Biological Term Annotations
Set type: biological term
Association: gene-biological term associations from literature-supported statements describing functions of genes
Measurement: association by literature curation

Genes (13):
- VCP (valosin containing protein)
- DRD2 (dopamine receptor D2)
- PTPRC (protein tyrosine phosphatase receptor type C)
- DRD1 (dopamine receptor D1)
- KLB (klotho beta)
- FGFR1 (fibroblast growth factor receptor 1)
- FGF21 (fibroblast growth factor 21)
- GRK2 (G protein-coupled receptor kinase 2)
- IL1RAP (interleukin 1 receptor accessory protein)
- KLK4 (kallikrein related peptidase 4)
- LILRA2 (leukocyte immunoglobulin like receptor A2)
- PLAUR (plasminogen activator, urokinase receptor)
- PVR (PVR cell adhesion molecule)
